Organism: Homo sapiens
Source: Harmonizome dataset DepMap CRISPR Gene Dependency
Set type: cell line
Association: gene-cell line associations by sensitivity of cell line to gene knockdown
Measurement: relative cell proliferation

Genes (1086):
DYNLRB2 QRICH2 PGK2 GLRA3 PRTFDC1 TMEM221 SESN2 PRRT1 OPRD1 CXCR5 CAV1 TRIML1 IL1R2 NR1H4 CD274 CACNG7 NFXL1 SYNE1 CNIH3 CNTN4 LHFPL2 ESM1 TGFB1I1 NAXD KANK3
TBXA2R MBD5 LORICRIN LVRN KLHL1 DRD5 ADCY2 TBXT FADS1 DUSP28 CAMK4 PRDM2 CNNM1 DDAH2 ZNF268 ZFYVE19 NPFFR1 ZNRF2 PPP4R4 NIBAN3 NT5C2 MXI1 TTC21A AGMO FRAS1
CPED1 PLA2G2A NKG7 CNGA4 GIMAP4 TRIM21 MICU2 MYO1E ZNF146 PRSS37 SAMD5 FCN1 SBK2 LIMD1 PIWIL2 PDPN OR10G8 PTPRR CCN2 XPC STOX2 ACADSB PRKAR2B JAKMIP2 MREG
ADRA2B FRMPD2 B3GALNT2 TMEM151A MICAL1 E2F5 KLHL14 SLC35G2 PDXP CRP ALAS2 WDR90 DEFB119 CST9L SASH1 NDFIP1 MFAP3L DGLUCY GABRB2 NEK11 FYTTD1 CACNA1H ANKS1A MYLK BNIP5
TALDO1 CIB1 FARP2 TMEM132B PSMD5 NPHS2 CFB PTPN2 PCDHA1 TXNDC16 ATP13A2 FGFR2 OR5A2 MROH7 PRR23B MYF6 TAGLN HUNK CABLES2 NEK4 IFNA2 GAS7 CADPS2 KRTAP10-5 FNIP2
CACNA2D3 COL2A1 TMEM181 SRL OR5H6 INSL3 CRB2 SYTL3 HSD11B1 OR6Q1 ATG13 C5orf46 CHI3L1 PXDNL CHRNE KRTAP15-1 UMOD PRR4 ENTPD6 ENTPD4 ERI2 MYL1 KRTAP6-2 GRM2 TMEM35A
POU3F3 OPTC PNLDC1 CXorf58 FAM184B GPD1 VSNL1 DKK4 ZFAND6 RNF186 HSD17B13 SLC24A3 TMEM212 GALNT8 RECQL5 AKAP14 SNX21 SIDT2 ZNF426 ADAMTS5 DNAH14 UPP1 CACFD1 GNG8 DMPK
EYA1 CXCL8 MMD2 CTRL STAB2 DYNC2I1 COLGALT2 BTN1A1 ISM1 TMEM213 VWA5A DYNLL2 FGD5 FLNC RNF125 QNG1 CREBL2 DSC2 SYT12 SLC25A20 CCN5 SLC10A3 TPBG NLRP12 MAPKBP1
VAMP7 SLC25A24 ARHGAP26 CLDN16 SCN9A PRAMEF4 TXNL1 SPIB SLC35E3 FBXO7 LDLRAD3 CXCL9 KLHL36 KBTBD13 ABL2 SNRK ASAH2 GFY FBP1 PJA2 FUT7 CCDC122 DEFB116 PKIA MMP24
RUNDC3A WIF1 TTC39A KIR3DL3 EDARADD DCX CCR5 PLPPR4 RASSF4 ZNF106 IGFBPL1 GUCY2C MXRA5 IP6K3 ZDBF2 CYP2A7 TTC21B NHLH1 RASSF2 MUC22 LMBR1 HIP1 CNR2 GTPBP3 VASN
PLEKHG7 SLC28A3 SEMA5A ATP8B4 CREBZF KRTAP5-6 GRP PLEKHD1 ATG101 CD40 SMAD6 PCDHB2 MAPK3 ABLIM1 UNC5D CPZ SLC28A1 TMEM232 IFI27L2 EPHA6 TPD52 TESPA1 APOOL ACKR3 ZNF518B
SLC2A11 HOXD9 OR2B2 OR5F1 PRRC1 PLPP7 FCN2 CLDN4 ZSCAN20 STC2 HES5 ABCA13 RAVER1 NOMO1 YWHAH CCL11 SCN1A NEUROG3 RD3 AP3B2 SLC6A11 TSPO2 SAV1 SIRPB1 SOWAHA
TK2 DEFB124 ITGAX TFG METTL21C DRD3 MRRF SYNGR2 GATA3 FKTN NICOL1 IER5L HS3ST3B1 USP26 CTXN2 TMEM63B ABAT WNT4 FBXW9 METTL24 CHCT1 ROBO4 RERG EPG5 TSPAN14
ZNF599 SPRR4 CXCR3 EDDM3B CD1B TAS2R40 SPSB2 TMEM59L NEFH ADAMTS2 PRSS58 IL4I1 NAALADL2 RNF182 TRIM14 SCG2 HINT2 IGFBP7 ZNF566 OR52D1 PTGFRN LINGO3 EBF2 SLC25A47 NUFIP2
TTC12 TYMP SNURF OR51F2 TARBP1 INPP5E ENTPD5 PIRT TRIM44 TNRC6B SGPL1 TDP1 EFNB3 PRODH2 ALOX12B GPC1 TCHHL1 CAPN13 ALB CCKBR CIMAP1B KIRREL2 PRAME STAC2 TM4SF4
IZUMO1 OR52A5 STARD3NL SPINK13 SLC28A2 SARAF ATF7 AP5Z1 FOXA1 LIMK2 IQCJ NDRG4 MAGEB5 CDH22 PCDHGB3 USP20 PPP1R12B EDN1 KCNN1 ZNF471 TRIM32 PNLIPRP1 CA14 STARD6 GALR3
ZHX2 CUL9 SSTR4 RAB3A FZD9 SNX2 VIM GXYLT2 NR4A3 ZNF483 SLC71A2 TRHDE HAVCR1 FAM89A CNTNAP4 CCDC171 PSMB9 PHF21B ATXN2 STK3 ZDHHC1 ACSM5 KCNG2 PEAK3 PRM2
ANKRD35 ZNF517 TFE3 CHRNA6 RNF207 L3MBTL4 SCCPDH NMRK1 ALDOB RPGR ALPL PCDHAC2 SNX8 RCN3 DNAJC30 PKD2 CTBS HPGD POGK TMEM170A JAKMIP1 GUCA1C HFE MMP21 POU6F2
ATG3 NLRP4 C15orf40 HAS2 PARP2 ITPRIP ITGA1 VSIR LMBRD2 HDAC7 MYH13 PLEKHO1 ATP13A4 IFI6 IL36G DCTPP1 RIDA SLC25A27 AKT1 BZW2 RHO EPCIP TMED4 PLCB2 ACTR3B
SLC26A3 PIGR SPARCL1 GRXCR1 BICDL1 KAZN TEX14 TPSD1 ESR2 ABHD1 ZNF292 LMOD2 MIMS2 RHOJ CACNA2D1 GAP43 UBL4B ZNF582 OR8J1 TMC2 CFAP100 STOML2 PSMF1 SERAC1 ARHGEF10
TMEM218 RASGEF1B CKM MBNL3 USF1 KRTAP16-1 GNAS FAM178B H4C7 TRIM42 SHISAL2A TJP2 TFCP2 OR9Q1 TMEM43 GPX3 PPP3R2 NXPH2 TNFRSF13B HSD17B1 SRSF12 LRRC61 PENK GEM STK32A
C1QC FRMD5 XPNPEP1 IL33 TRIM6 NAV3 ZNF583 HMSD PRKCB BRME1 MT1H A2M BHLHE41 BMPR2 ALOX12 PAIP2B NIPAL1 KIF17 NTRK3 ORMDL1 NHLRC1 ZCCHC18 KRTAP5-10 ZNF114 GDF5
GPRC5B ITFG1 GPR108 KISS1 CHRNA2 CKMT2 XPNPEP2 BBS2 TRPC4 RGCC MFSD6L IFNW1 ARV1 C3orf62 FBXL17 ATG10 IHH TCF23 ZSCAN9 GNG5 NPM3 SLC25A2 C1QTNF7 NLRP8 FCGR2A
SAMSN1 DEGS1 OR52K1 TNK1 LRRC4 LEPROT GK2 ZDHHC20 CPA4 EDAR SGSM1 UBE2L6 ABCC2 DPYSL2 ANKRD42 PRRT3 UBAP1L ZNF467 SIAE VSTM2A DIPK1C FATE1 XK ZNF488 LY6E
CNGB1 TRPM6 SCN2B CTSD PLSCR2 KDM5A REG1B MSRB3 FJX1 CAMKK1 STYK1 KLHL26 SLAMF6 EVI5L SELENOH EXOC6B OR1L6 WASL PBX4 CDS1 ZNF703 SULT1A1 TMPRSS2 MAP3K5 CD300C
REG3G MS4A15 ACCSL OR2G3 SEL1L2 P2RY1 ZNF780A IL26 GSTK1 ITGA11 ST6GALNAC1 THBD ZNF441 ANGPT4 B3GALNT1 LGALS3 TSPAN15 RAC2 GSX2 NTMT2 DNMT3A AGO4 LTBP1 RIPPLY3 ATP10B
SNTG2 GPR143 METTL25 TMEM132A TMEM186 SLC7A2 CDKN2C ABI3BP GLTPD2 MPP7 TTYH1 FAM229A PRKACB PCSK5 TRDN CNOT6L P2RX7 TBC1D26 TTBK2 OR52E8 PDE9A CA3 MUC16 NETO1 GSTM1
RSPO3 FADS6 RAB43 CARD6 RANBP3L SLC2A12 RNF215 DBH PCSK7 NLRP6 CIB2 TRIM50 PLP2 NPB PCIF1 TDRKH LARP1B MYBPC3 ZNF786 PRDM8 LAMC1 UBFD1 TMEM37 ECHDC3 KDM7A
OR51B5 TWF2 LRTM1 CLDN23 APOD SHC3 C14orf93 TAC4 SOFU1 RAB40AL LDLRAD1 YY2 OR6C70 CUTC OR8D1 SORBS1 CTSZ RHOXF1 IGLL1 OR13G1 NUDT3 NAXE EBAG9 TBC1D8B PRDM14
EPGN AKR1D1 UBL4A LANCL1 SLC19A3 SPDEF TUBA4A CNPY1 TMEM40 TCAF1 PAX9 ASPH SLC18A2 KCTD7 SGCD DTX1 LAPTM4A FABP4 CD302 ASL SLC17A4 SPIN3 SEPTIN6 ENG MTCL1
C1orf162 NTHL1 GJB7 SMIM3 TRAM1 SLA TBX5 CHD5 VSTM4 TBC1D9B MUC4 MIPOL1 SERTM1 HEATR9 DTHD1 KRTAP1-4 LRRN2 ANKEF1 BMP1 TRO C2orf68 EME2 TMEM62 ZNF653 HS6ST2
AHSG ZNF552 APEX1 C12orf60 ACSM2B FCRL1 FBXO44 SPATA45 OR4P4 HDAC9 BIRC7 ADAMTS1 HCN4 CPM CRADD THSD4 WDR35 CCDC42 SETBP1 KIAA1549L CDC42EP2 GSG1L HSPB6 NDUFS6 SLC6A5
RTKN2 DBN1 C9orf152 TMPRSS11A ADAM12 ZNF579 NTN3 CNGB3 ZNF90 GOLM1 CBY2 TMEM106B CYP4X1 TMEM72 NYX ERMAP DYRK2 HDC IGSF10 E2F2 HEMK1 RBL1 DNAAF3 DNAJA4 HAND1
NDRG1 OR1L8 DUSP3 MKKS COX6A2 ERICH1 UBR3 CPEB4 NANP GPR45 HOXD4 DEDD2 SLC35D4 GNG10 SYPL2 C10orf120 ZNF726 PAPSS1 CHADL UCMA KCNT1 OR5H2 OR1E1 ZNF425 NFKBIB
KCNA2 RWDD2B CHPT1 KEAP1 RAB3IL1 TMX1 PCDHA6 MYO1D LRRC74A HSBP1L1 RAD9B CYB5R1 CHRDL2 ANGEL2 TMC6 C2orf78 BPIFB1 SLC15A1 GJA3 SCUBE1 TIPE2 KANK1 OR2T35 F2RL2 FMOD
NREP MSTN PCDHGC5 PIK3C2A PDK3 CCDC146 SYTL2 ERICH4 GSTA4 CDKN2B MAGEB17 ZSCAN10 P2RX3 C20orf144 PPP2R2C DENND6A PAWR CATSPER4 SYDE1 STX1A LRRC34 NANOGNB MS4A10 EVX2 SBK1
CYTH4 ZCCHC12 MAP1LC3B2 SCGB3A1 CYP4F11 LRRC18 GNGT2 PDHB TMEM61 ATP6V1G2 ENKUR GJA5 DLG5 ORMDL2 FGFR3 IGF2 ALX4 PLXNA1 SIRT4 KLK6 SUSD3 BEAN1 SCRIB IL22RA2 PANX2
HMGA2 PLXND1 PPFIA2 SERPINB13 CCM2 ARAF LRRC55 RASGEF1A CTSG ACTN4 SLC8A1 SLC6A16 BDNF UNC119B UACA SH3BGRL3 SIGLEC1 NMBR TESC KLHL29 STOML3 GTF2IRD1 TMEM74B CDCP1 BOK
IFIH1 OR4A16 COL11A1 OR5J2 PDE6D TRIM65 ZCCHC13 ZNF160 NTNG1 TUSC2 CLDN8 COL23A1 OAS3 PAQR6 TMEM11 BRINP2 HOXD3 CD163L1 NOL3 PAEP SLC12A4 CNBD1 MPV17L CHIT1 EPHB4
PREX1 PCCB IRF3 MAN1C1 C11orf42 PLAAT2 IDUA BRAP BCO1 NXPE3 RAB8B SRPX2 MACROH2A1 KCNJ5 TMEM52B ANTXR2 FOXD2 PODNL1 KLRC2 NELL1 PHKB C6orf120 PLCE1 BNIP3L SLC7A13
CA13 IFI27L1 MSLN OR6B3 RBM27 GALK2 PXK SNTN TBC1D16 ZNF671 C6orf52 CRLF1 ESRRB DTX3L TRIM2 ZBTB7A USP16 HLA-DOB BCORL1 NUDT9 MEGF6 LPO SMIM2 MAOB MEX3D
GPR137C CNGA3 GJD2 PPL BDKRB2 NR3C2 RBMXL3 MEIOB SUMO1 CPA5 CHST1 MT1F PSMA8 TSPAN9 TBKBP1 MARCO PUM2 PRDM4 RNF133 CEP76 MPZL2 CLEC5A ATP7B NRARP BICRAL
PABPC4 ACKR5 SGMS2 KLHL42 SMCP RNF5 PRKN TMEM245 OR10W1 LCE1D SFT2D2 ZNF92 OR10AG1 HEG1 IDE SOCS1 ZNF148 TMEM167A HOXA11 RAB22A FAR2 PDX1 FEZ2 LYPD3 RBM33
ASIC2 MAF1 AP4B1 CXorf38 TCF15 B3GALT5 TM2D2 FCRL4 BRMS1L ABHD17C SCYL2

Set: SUM52PE
Link: https://depmap.org/portal/cell_line/ACH-001396
